# Vip+ GABAergic Neuron 1 CL0000617

Organism: Homo sapiens
Source: Enrichr library Azimuth Cell Types 2021
Set type: marker genes of a cell type
Resource: https://azimuth.hubmapconsortium.org/

Genes (10):
ASIC4, CBLN1, GPR149, KCNIP4, KLF12, RGS16, RYR3, SHISA8, VIP, ZMAT4
